# AUCGUAC

Organism: Homo sapiens
Source: miEAA, miRBase Seed family mature

microRNAs (1):
hsa-miR-487b-3p
